Organism: Homo sapiens
Source: Probes & Drugs

Targets (6):
- RORC (RAR related orphan receptor C): biochemical pActivity 6.55
- ALDH1A1 (aldehyde dehydrogenase 1 family member A1): biochemical pActivity 4.9
- HPGD (15-hydroxyprostaglandin dehydrogenase): biochemical pActivity 4.5
- CASP1 (caspase 1): biochemical pActivity 4.4
- KDM4E (lysine demethylase 4E): biochemical pActivity 4.5
- HTT (huntingtin): biochemical pActivity 5.0

Compound: WAY-300437
